Organism: Homo sapiens
Source: Probes & Drugs

Targets (4):
- ALDH1A1 (aldehyde dehydrogenase 1 family member A1): biochemical pActivity 4.75
- FTL (ferritin light chain): biochemical pActivity 4.95
- MAPT (microtubule associated protein tau): biochemical pActivity 5.65
- SMN1 (survival of motor neuron 1, telomeric): biochemical pActivity 5.75

Compound: WAY-344265
